Organism: Homo sapiens
Source: Enrichr library Rare Diseases AutoRIF ARCHS4 Predictions
Set type: genes associated with a disease
Resource: https://amp.pharm.mssm.edu/geneshot/

Genes (200):
C3AR1, LAMP1, KCNQ1, PLEKHM2, PLEKHO2, PLEKHO1, PNPLA6, EHD1, NINJ1, LITAF, TREM2, FCER1G, CHST11, MGAT1, SPHK1, SLC7A7, ENG, TYMP, PLXND1, ADA2, ARHGEF11, PIK3AP1, CCR1, MYO9B, CTSS,
ARHGAP31, MVP, TCIRG1, STAB1, ITGAX, TLN1, NUCB1, ICAM1, GNAI2, TNS3, TOM1, PIK3R5, ABCD1, LY96, CAPZB, TLR4, KCNK13, SLC43A2, MMP19, MAPKAPK2, CCRL2, TMBIM1, FOLR2, LHFPL2, TGOLN2,
CYP27A1, CD86, METRNL, FERMT3, USP12, AOAH, CHMP4B, UNC93B1, LAPTM5, SPSB1, FUCA1, CTSD, BCL3, IL13RA1, FAM20C, CD84, LACTB, LILRB2, NPL, MAN2B1, RASSF4, GPR84, FLVCR2, TLR2, IFNGR2,
ACSL1, MAP2K3, TICAM1, PILRA, EHBP1L1, IER3, DRAM1, PSAP, GAA, TNFRSF14, TNIP1, RAPGEF1, STK40, RNASE1, TYROBP, MSC, ITGAM, AMPD3, SIGLEC9, IL1RN, ACP2, AP5B1, VSIG4, CD163, CEBPB,
SLAMF8, SPI1, CTSB, LILRB4, SDF4, OSCAR, IFI30, CLCN7, TPP1, TBXAS1, PI4K2A, CD14, DHX58, TNFRSF1B, PRKCD, CXCL16, ZC3H12A, TPCN1, TNFSF13, CREG1, THEMIS2, STX11, PLA2G7, SLC36A1, ANXA11,
RAB20, ARAP1, NFKB2, CTSA, GRINA, RELB, ADAP2, TMEM127, NCF2, SQOR, ARHGEF2, LGALS9, CTSH, GM2A, FCGRT, LGMN, GRN, SLC15A3, SCPEP1, CSF1R, PLAUR, FTH1, MOB3C, CAPG, WDR81,
VASP, CMKLR1, LILRB5, SIGLEC1, IL10RA, SIRPA, NFKBIE, CCR5, SLCO2B1, SBNO2, ELF4, CTSL, ADORA2A, ACP5, PFKFB3, TBC1D2B, FOSL2, C5AR1, PKD2L1, HEXB, SLC49A3, C1QA, OGFR, RNF19B, GNS,
NR1H3, HMOX1, HK3, HCK, IRF5, PLD3, TRIM25, C1QC, MS4A7, FPR3, MS4A4A, SRC, MMP9, CD4, TNFAIP2, FURIN, RAB5C, CTSZ, NPC2, EMILIN2, RAB7B, CD68, FTL, CYBB, SLC2A6

Gene list: Sandhoff disease
